# abnormal large intestine physiology

Organism: Homo sapiens
Source: Harmonizome dataset HPO Gene-Disease Associations
Set type: phenotype
Association: gene-phenotype associations by mapping disease genes to disease phenotypes
Measurement: association by data aggregation

A functional anomaly of the large intestine. (Human Phenotype Ontology, HP_0012700)

Genes (24):
ABCD1, ARVCF, BCR, COMT, CRKL, DDHD2, FMR1, FUZ, GLA, GP1BB, HIRA, HPSE2, LRIG2, MAPK1, PLP1, SALL1, SCN4A, SLC9A6, TBX1, TP63, UFD1, VANGL1, ZFYVE26, ZNF592

Link: http://compbio.charite.de/hpoweb/showterm?id=HP:0012700
